Organism: Arabidopsis thaliana
Source: Gene Ontology annotations
Aspect: biological process
Evidence codes: IEA electronic annotation

Genes annotated directly (1):
- PLR1 (NAD(P)-linked oxidoreductase superfamily protein): involved in, IEA

GO term: vitamin B6 catabolic process
The chemical reactions and pathways resulting in the breakdown of any of the vitamin B6 compounds; pyridoxal, pyridoxamine and pyridoxine and the active form, pyridoxal phosphate.
Identifier: GO:0042820
Synonyms: vitamin B6 breakdown; vitamin B6 catabolism; vitamin B6 degradation
Parent terms: is a water-soluble vitamin catabolic process; is a vitamin B6 metabolic process; is a pyridine-containing compound catabolic process
